GO term: cargo receptor ligand activity
Species: Macaca mulatta
Database: Gene Ontology annotations
Description: The activity of a gene product that interacts with a cargo receptor and initiates endocytosis.
Identifier: GO:0140355
Parent terms: is a protein binding
Aspect: molecular function
Evidence codes: IEA electronic annotation

Genes annotated directly (2):
- CBLIF (cobalamin binding intrinsic factor): enables, IEA
- TCN2 (transcobalamin 2): enables, IEA
